Organism: Homo sapiens
Source: Enrichr library Rummagene transcription factors
Set type: gene sets mined from supplementary tables of open-access papers
Resource: https://rummagene.com/

Genes (14):
- E2F1 (E2F transcription factor 1)
- FANCA (FA complementation group A)
- JUN (Jun proto-oncogene, AP-1 transcription factor subunit)
- LRPPRC (leucine rich pentatricopeptide repeat containing)
- MAP2K4 (mitogen-activated protein kinase kinase 4)
- MYT1 (myelin transcription factor 1)
- RBPJ (recombination signal binding protein for immunoglobulin kappa J region)
- RHOA (ras homolog family member A)
- RPS6 (ribosomal protein S6)
- SOS1 (SOS Ras/Rac guanine nucleotide exchange factor 1)
- SP1 (Sp1 transcription factor)
- TAF12 (TATA-box binding protein associated factor 12)
- TFE3 (transcription factor binding to IGHM enhancer 3)
- TP53 (tumor protein p53)

Set: PMC6062514-41523 2018 70 MOESM1 ESM.xlsx-Suppl Table S2 Pathways-GTF2B GTF2B
Study: PMC6062514
